abnormal premeiotic DNA replication
Schizosaccharomyces pombe, PomBase single-locus phenotype annotations

A cellular process phenotype in which premeiotic DNA replication is abnormal.

Identifier: FYPO:0000625
Parent terms: is a abnormal DNA replication
Child terms with annotated genes: abolished premeiotic DNA replication (12); delayed onset of premeiotic DNA replication (5)

Genes whose perturbation gives this phenotype (8):
- cdc1 (DNA-directed DNA polymerase delta subunit Cdc1): cdc1-7 (unknown, Not assayed or wild type, Flow cytometry data) PMID:10888871
- cdc20 (DNA polymerase epsilon catalytic subunit Cdc20): cdc20-M10 (unknown, Not assayed or wild type, Flow cytometry data) PMID:10888871
- csn1 (COP9/signalosome complex subunit Csn1): csn1delta (deletion, microscopy) PMID:25492408
- lsc1 (Lsk1 associated cyclin): lsc1delta (deletion, Flow cytometry data) PMID:22144909
- lsg1 (Lsk1 complex gamma subunit lsg1): lsg1delta (deletion, Flow cytometry data) PMID:22144909
- lsk1 (P-TEFb-associated cyclin-dependent protein kinase Lsk1): lsk1delta (deletion, Flow cytometry data) PMID:22144909
- psf2 (GINS complex subunit Psf2): psf2-HBD (fusion_or_chimera, Not assayed or wild type, Flow cytometry data) PMID:19109429
- res2 (MBF transcription factor complex subunit Res2): res2delta (deletion, Flow cytometry data) PMID:7926774

Further genes annotated to more specific terms (14):
- rep1 (MBF transcription factor activator Rep1)
- pol1 (DNA-directed DNA polymerase alpha catalytic subunit POL1)
- mei3 (meiosis inducing protein Mei3;protein Mei3)
- mek1 (meiosis-specific serine/threonine protein kinase)
- cdc22 (ribonucleoside reductase large subunit Cdc22)
- cdc10 (DNA-binding transcription factor, MBF transcription factor complex subunit Cdc10)
- ssb1 (DNA replication factor A subunit Ssb1)
- pat1 (serine/threonine protein kinase Ran1/Pat1)
- rep2 (transcriptional activator MBF subunit Rep2)
- cig2 (G1/S-specific B-type cyclin Cig2)
- mat2-Pi (silenced P-specific polypeptide Pi)
- cdc2 (cyclin-dependent protein kinase Cdk1/Cdc2)
- fus1 (formin Fus1)
- mei2 (RNA-binding protein Mei2)
